GO term: dihydrolipoyl dehydrogenase (NADH) activity
Species: Xenopus laevis
Database: Gene Ontology annotations
Description: Catalysis of the reaction: N(6)-[(R)-dihydrolipoyl]-L-lysyl-[protein] + NAD+ = N(6)-[(R)-lipoyl]-L-lysyl-[protein] + NADH + H+.
Identifier: GO:0004148
Parent terms: is a oxidoreductase activity, acting on a sulfur group of donors, NAD(P) as acceptor
Aspect: molecular function
Evidence codes: IEA electronic annotation

Genes annotated directly (2):
- dld.L (dihydrolipoamide dehydrogenase L homeolog): enables, IEA
- dld.S (dihydrolipoamide dehydrogenase S homeolog): enables, IEA
